Organism: Mus musculus
Source: miEAA, miRWalk GO mature

microRNAs (13):
mmu-miR-15a-5p, mmu-miR-758-3p, mmu-miR-1a-3p, mmu-miR-26a-5p, mmu-miR-149-5p, mmu-miR-340-5p, mmu-miR-181a-5p, mmu-miR-122-5p, mmu-miR-7b-5p, mmu-let-7b-5p, mmu-miR-124-3p, mmu-miR-9-5p, mmu-miR-541-5p

microRNA set: GO0055010 ventricular cardiac muscle tissue morphogenesis
